# PMC2882520__F3

Organism: Homo sapiens
Source: Harmonizome dataset PFOCR Pathway Figure Associations 2023
Set type: pathway

Disease associations in the hypothalamus (genes regulated at p<0.001; fold change > ±1.5) (Pathway Figure Optical Character Recognition, )

Genes (23):
FES, INS, VIL1, PRC1, TOPBP1, SLC12A3, C1S, MYLK, PELP1, C1QBP, GFER, MED28, ESR2, DCK, SLC4A1, MCM2, PC, CREB1, BIRC2, PNMT, GALK1, JAG1, CCNB1

Study: PMC2882520
Link: https://pfocr.wikipathways.org/figures/PMC2882520__F3.html
